Neurula
Homo sapiens, Enrichr library Jensen TISSUES

Set type: genes or proteins expressed in a tissue or cell type
Resource: http://tissues.jensenlab.org/

Genes (24):
BMP4, CDC42EP2, CHRD, CTDNEP1, EN2, FOXB2, FOXD3, HOMEZ, MAB21L3, MSX1, NEMP1, NKX6-3, NOG, OTX2, PAX3, PITX2, PRDM12, SNAI2, SOX6, SVOP, TTYH2, WNT1, ZCCHC24, ZIC1
